cell leading edge
Xenopus tropicalis, Gene Ontology annotations

The area of a motile cell closest to the direction of movement.

Identifier: GO:0031252
Synonyms: front of cell; leading edge of cell
Parent terms: is a cellular anatomical structure
Child terms with annotated genes: ruffle (53); lamellipodium (72); leading edge membrane (61)
Aspect: cellular component
Evidence codes: IBA biological aspect of ancestor; IEA electronic annotation; ISS sequence or structural similarity

Genes annotated directly (4):
- actn1 (actinin alpha 1): located in, ISS
- fscn1 (fascin actin-bundling protein 1): located in, IEA
- iqgap1 (IQ motif containing GTPase activating protein 1): located in, IEA
- jmy (junction mediating and regulatory protein, p53 cofactor): located in, ISS

Genes annotated directly: is active in, IBA (4):
- dock8 (dedicator of cytokinesis 8)
- cd2ap (CD2-associated protein)
- shtn1 (shootin 1)
- LOC108645698 (shootin-1-like)

Further genes annotated to more specific terms (134):
pacsin2 rock1 itgb1bp1 abi1 appl1 sh3bgrl3 dbnl baiap2 asap3 carmil1 itgb1 cdc42bpa kcnc1 arhgef2 eps8l2 appl2 LOC100485322 sh3rf1 ptk2b tln1 itgb3 pacsin1 plcg1 swap70 coro1a
abi2 myo9b arhgef6 gabra3 mtmr2 vasp pdlim4 gabra2 acta1 parvb abi3 coro1c pstpip1 cdc42bpb aif1l LOC100496658 psd wasf2 itsn1 arhgap31 ush2a abitram gabrg2 psd4 dagla
LOC101734770 ripor2 scrib LOC100497714 plcg2 mtm1 vil1 wasf1 kcnc2 eps8l3 ilk gabrg3 arf6 cdh2 nrbp1 jcad amot mtmr9 phactr4 shisa7 adgrv1 LOC100498550 nherf1 kcnb1 gsn
podxl gabra1 plekho1 atp6ap2 pla2g4f trpv1 acta2 shisa6 palld eps8l1 shisa8 cdc42bpg tesc myo1c inpp5k enah snx2 inpp5j LOC100491722 antxr1 actc1 gper1 eps8 kcnc4 sh3yl1
antxrl arhgap44 clcn2 myo6 shisa9 fap MGC75582 inppl1a kitlg wasf3 arhgef7 dbn1 sh3rf3 cttn dpp4 erbb2 dgkz gabra6 stmn2 c2cd5 tln2 plce1 mtmr1 cobl pkn2
LOC101735170 gabra5 evl psd3 carmil3 lamp5 arf6.2 snx1 nckap1
